rhbdl2
Homo sapiens, Harmonizome dataset GeneRIF Biological Term Annotations

rhomboid, veinlet-like 2 (Drosophila). The protein encoded by this gene is a member of the rhomboid family of integral membrane proteins. This family contains proteins that are related to Drosophila rhomboid protein. Members of this family are found in both prokaryotes and eukaryotes and are thought to function as intramembrane serine proteases. The encoded protein is thought to release soluble growth factors by proteolytic cleavage of certain membrane-bound substrates, including ephrin B2 and ephrin B3. Two transcript variants encoding different isoforms have been found for this gene. [provided by RefSeq, Feb 2015] (NCBI Entrez Gene Database, 54933)

Set type: biological term
Association: gene-biological term associations from literature-supported statements describing functions of genes
Measurement: association by literature curation

Genes (2):
RHBDL2, THBD
